microRNA set: GO0005930 axoneme
Species: Mus musculus
Database: miEAA, miRWalk GO mature

microRNAs (1):
- mmu-miR-17-5p
